Organism: Homo sapiens
Source: miEAA, NPInter mature

microRNAs (2):
hsa-miR-5590-3p, hsa-miR-142-3p

microRNA set: AC009264.1
